Relations of Homo sapiens TMEM108 in MSigDB transcription factor motif sets, through Pathway Commons

TMEM108 has its expression controlled by E2F1; E2F4; FOXO4; IRF1; IRF2; LEF1; MAX; MEF2A; MYC; NRF1; PITX2; RB1; SP1; STAT1; STAT2; TFDP1; TFDP2.